microRNA set: ZNF473
Species: Homo sapiens
Database: miEAA, miRTarBase mature

microRNAs (12):
- hsa-miR-378a-3p
- hsa-miR-4257
- hsa-miR-5089-5p
- hsa-miR-142-3p
- hsa-miR-6134
- hsa-miR-98-5p
- hsa-miR-877-3p
- hsa-miR-411-5p
- hsa-miR-4654
- hsa-miR-2467-3p
- hsa-miR-4764-3p
- hsa-miR-4769-5p
